Organism: Schizosaccharomyces pombe
Source: Gene Ontology annotations
Aspect: biological process
Evidence codes: IDA direct assay

Genes annotated directly (1):
- trx1 (thioredoxin Trx1): involved in, IDA PMID:12020831

Further genes annotated to more specific terms (12):
- SPOM_SPBC3H7.04 (mitochondrial 37S ribosomal protein mS42)
- gst3 (glutathione S-transferase Gst3)
- ctt1 (catalase A)
- bcp1 (thioredoxin peroxidase)
- grx2 (glutaredoxin Grx2)
- sod2 (manganese superoxide dismutase)
- trr1 (thioredoxin reductase Trr1)
- but1 (thioredoxin family protein But1)
- SPOM_SPBC16A3.14 (mitochondrial ribosomal protein subunit S26)
- tpx1 (thioredoxin peroxidase Tpx1)
- sod1 (superoxide dismutase Sod1)
- gpx1 (H2O2 scavenger glutathione peroxidase Gpx1)

GO term: cellular response to reactive oxygen species
Any process that results in a change in state or activity of a cell (in terms of movement, secretion, enzyme production, gene expression, etc.) as a result of a reactive oxygen species stimulus. Reactive oxygen species include singlet oxygen, superoxide, and oxygen free radicals.
Identifier: GO:0034614
Synonyms: cellular response to active oxygen species; cellular response to AOS; cellular response to reactive oxidative species; cellular response to reactive oxygen intermediate; cellular response to ROI; cellular response to ROS
Parent terms: is a response to reactive oxygen species; is a cellular response to oxidative stress; is a cellular response to oxygen-containing compound
Child terms with annotated genes: cellular response to hydrogen peroxide (6); cellular response to oxygen radical (7)
